GTEx eQTL 2025
Organism: Homo sapiens
Source: Harmonizome
Significance values for all gene-SNP pairs testing likelihood that SNP affects gene expression

chr6_2922174_C_T_b38: SERPINB9
  SNP on Chromosome 6 (Genotype Tissue Expression, rs318440)
chr7_38475741_C_G_b38: AMPH
  SNP on Chromosome 7 (Genotype Tissue Expression, rs75293107)
chr17_49210289_C_T_b38: ABI3, GNGT2
  SNP on Chromosome 17 (Genotype Tissue Expression, rs2233364)
chr8_89971024_A_G_b38: DECR1
  SNP on Chromosome 8 (Genotype Tissue Expression, rs3026271)
chr1_228163073_C_T_b38: IBA57
  SNP on Chromosome 1 (Genotype Tissue Expression, rs12134624)
chr2_181459459_CTT_C_b38: ITGA4
  SNP on Chromosome 2 (Genotype Tissue Expression, rs10562650)
chr19_54200892_A_C_b38: RPS9, TSEN34
  SNP on Chromosome 19 (Genotype Tissue Expression, rs3810232)
chr21_33909679_CTG_C_b38: ATP5PO
  SNP on Chromosome 21 (Genotype Tissue Expression, rs35410950)
chr17_8258528_C_G_b38: CTC1
  SNP on Chromosome 17 (Genotype Tissue Expression, rs9897627)
chr19_55076019_C_G_b38: EPS8L1
  SNP on Chromosome 19 (Genotype Tissue Expression, rs12460727)
chr3_33339213_C_T_b38: FBXL2
  SNP on Chromosome 3 (Genotype Tissue Expression, rs12634161)
chr6_29676498_C_T_b38: ZFP57
  SNP on Chromosome 6 (Genotype Tissue Expression, rs375248)
chr8_63038022_C_T_b38: GGH
  SNP on Chromosome 8 (Genotype Tissue Expression, rs62510072)
chr9_92391962_C_T_b38: OGN
  SNP on Chromosome 9 (Genotype Tissue Expression, rs7847929)
chr19_57740129_G_A_b38: ZNF586
  SNP on Chromosome 19 (Genotype Tissue Expression, rs61497125)
chr1_1930143_C_T_b38: TMEM52
  SNP on Chromosome 1 (Genotype Tissue Expression, rs2803295)
chr16_2689714_G_T_b38: KCTD5
  SNP on Chromosome 16 (Genotype Tissue Expression, rs12926029)
chr6_56965132_C_T_b38: BEND6
  SNP on Chromosome 6 (Genotype Tissue Expression, rs9382672)
chr19_41411513_G_GC_b38: EXOSC5
  SNP on Chromosome 19 (Genotype Tissue Expression, rs3217386)
chr2_131474601_G_T_b38: MZT2A
  SNP on Chromosome 2 (Genotype Tissue Expression, rs10177018)
chr11_18414901_T_C_b38: LDHC
  SNP on Chromosome 11 (Genotype Tissue Expression, rs75305886)
chr17_4736192_A_C_b38: CXCL16
  SNP on Chromosome 17 (Genotype Tissue Expression, rs8073062)
chr6_31186485_T_C_b38: CCHCR1
  SNP on Chromosome 6 (Genotype Tissue Expression, rs7753892)
chr1_222540908_C_T_b38: HHIPL2
  SNP on Chromosome 1 (Genotype Tissue Expression, rs61825519)
chr2_15612926_T_A_b38: DDX1
  SNP on Chromosome 2 (Genotype Tissue Expression, rs28461172)
chr7_150323400_T_C_b38: LRRC61
  SNP on Chromosome 7 (Genotype Tissue Expression, rs3735174)
chr22_45420004_T_C_b38: RIBC2
  SNP on Chromosome 22 (Genotype Tissue Expression, rs6519853)
chr11_73647618_G_C_b38: PLEKHB1
  SNP on Chromosome 11 (Genotype Tissue Expression, rs667350)
chr7_143346147_C_T_b38: CLCN1
  SNP on Chromosome 7 (Genotype Tissue Expression, rs13438232)
chr15_50998599_T_C_b38: AP4E1
  SNP on Chromosome 15 (Genotype Tissue Expression, rs7184026)
